Organism: Caenorhabditis elegans
Source: WormEnrichr library Phenotypes WormBase 2018
Set type: genes associated with a phenotype

Genes (30):
- tbb-2 (Tubulin beta-2 chain)
- F43G9.14 (ncRNA)
- rab-11.1 (Ras-related protein rab-11.1)
- dnc-2 (putative dynactin subunit 2)
- mig-5 (Segment polarity protein dishevelled homolog mig-5)
- W03C9.5 (PTK2)
- tba-1 (Tubulin alpha chain)
- rab-7 (Ras-related protein Rab-7a)
- src-1 (Tyrosine protein-kinase src-1)
- F43G9.19 (ncRNA)
- rib-2 (Exostosin-like-3 homolog)
- tba-2 (Tubulin alpha-2 chain)
- div-1 (DNA polymerase alpha subunit B)
- tbb-1 (Tubulin beta chain)
- tass-1 (Protein FAM32A)
- hst-1 (Heparan sulfate N-sulfotransferase 1)
- sdn-1 (Syndecan;putative syndecan)
- dnj-11 (DnaJ homolog subfamily C member 2)
- mom-2 (Protein mom-2)
- mei-2 (Meiotic spindle formation protein 2)
- mes-1 (Protein mes-1)
- ces-2 (Transcription factor ces-2)
- par-3 (PDZ domain-containing protein;Partitioning defective protein 3)
- C36E8.4 (SH3 domain-containing protein)
- rib-1 (Exostosin-1 homolog)
- drsh-1 (Ribonuclease 3)
- stu-11
- stu-10
- ces-1 (C2H2-type domain-containing protein)
- zyg-9 (Zygote defective protein 9)

Gene set: spindle orientation variant WBPhenotype:0001681
